neoplasm (part 2 of 2)
Homo sapiens, Harmonizome dataset GWASdb SNP-Phenotype Associations

A benign or malignant tissue growth resulting from uncontrolled cell proliferation. Benign neoplastic cells resemble normal cells without exhibiting significant cytologic atypia, while malignant cells exhibit overt signs such as dysplastic features, atypical mitotic figures, necrosis, nuclear pleomorphism, and anaplasia. Representative examples of benign neoplasms include papillomas, cystadenomas, and lipomas; malignant neoplasms include carcinomas, sarcomas, lymphomas, and leukemias. (Experimental Factor Ontology, EFO_0000616)

Link: http://jjwanglab.org/gwasdb/gwasdb2/gwasdb2/go_trait/HP:0002664
Set type: phenotype
Association: gene-phenotype associations by manual GWAS curation
Measurement: genetic association by data aggregation from genome-wide association and other genetic association studies

Genes, continued:
MED24, TBL2, TRPC4, MSH3, PGBD1, CEP83, LOC284837, PCDH11X, ABCC8, ERCC2, LCOR, HSPA12A, TYMS, C4orf33, CELSR2, MTX1, FEN1, MTX3, SOCS5, CACNA2D1, DAPK1, RFX8, PRKACB, ALOX5AP, SEZ6L2,
SLC6A6, PRB2, SSBP2, ZBTB25, SLCO1A2, KLB, ZNRF3, ADAMTS7, MRPL14, DIP2B, TRIM46, SULT1A1, STXBP5, SAR1A, NDUFAB1, ATG2B, MCM8, ATF1, TMEM163, ZNF276, EXOSC7, LINC00299, GIPC2, VAV1, TEP1,
DPEP1, POSTN, USP18, STK39, SEC63, ADD2, UEVLD, JAZF1-AS1, GRXCR1, AKAP9, UBASH3A, GTPBP3, NCOA3, NTMT2, ME3, ZNF670, ANXA9, CTDSPL, POLQ, WASF2, LOC643623, ZNF462, CTH, SLC12A2, PLEKHA8,
TSPAN10, AXDND1, SLFN5, VLDLR, M6PR, PHC1, LOC100132891, MAP2K4, C1QTNF3-AMACR, SPNS1, MIR205HG, OSTF1, BBX, MXI1, PLCG2, ADAMTS16, TPH2, NMNAT1, DCBLD1, MCF2L, HAPLN1, APOBEC3H, DDX1, TLE2, CDH2,
LOC646762, FCRLB, WDR41, ADH1A, FGD6, THOC5, LOC100507616, PDCD6, TRPM3, UBR1, KCNN3, CD69, NUP210, SLC7A14, LRRC23, PIGN, INVS, ILF2, RNF149, SLC44A4, PHF2P1, SYNJ2, SPARCL1, ZNF333, BCAT1,
CALCOCO2, LOC100507424, ZNF254, KDELR3, FKBP11, CHD6, AFAP1, HSF2BP, LOC284294, CEP72, DCPS, AHI1-DT, IL31RA, HMGXB3, DNAH7, ERVV-2, SDCCAG8, UBA6, TMF1, RNF14, SLC45A1, CD53, PRSS55, LIPG, CRACR2A,
ARMC9, CEP85L, PDE4B, ARHGEF10L, TSGA10, CFAP58, RALYL, LINC00303, UFSP2, LOC100133286, EGFL8, CTNNAL1, NMT2, EAF2, CPNE7, ENPEP, ABHD6, ECPAS, BCL2L12, LPIN2, ANKS1A, LOC100506172, EYA2, EPB41L2, TAP2,
TFDP2, CYP4F8, ELP1, TMEM44, RUFY4, BCAR1, ZKSCAN1, PDE1B, SMTN, OSMR, PHACTR2, NCOA2, KIAA0825, CAST, PRPF18, PRDM15, LMBRD2, FREM2, TNKS, ZNF577, THSD7B, DLST, GNAI2, NUAK2, CTSS,
CIITA, SPATA22, SORBS1, NWD2, SYT6, ADAM12, MAML2, NPFFR1, MCPH1, TASOR2, DCP1B, GPSM3, TBC1D10A, EPS8L2, GNPTAB, GSDMB, ITIH1, CDC123, HLA-DQA2, RAB2A, C8orf34, NALCN, SLC35D2, S100B, CPSF2,
ABTB2, LTA4H, KLRG1, PUS10, CNDP2, SVBP, SND1, FER1L5, SGPP2, XDH, CYRIB, CHTOP, C6orf47, FRMD3, SEC61A2, CXCR2, ARMS2, AHRR, HIKESHI, RLF, BRWD1, CRCP, C5, RASAL1, MORC3,
RGS3, RAD51, CASR, CIT, ADH6, SH3PXD2B, CD163L1, RBM6, ERO1B, DIAPH3, LOC645177, CCDC117, BLK, GNG12, MCM5, NCR3, PEAK1, CPED1, DENND11, TTC23, COTL1, TBCA, GRIK2, ABR, CLIP2,
AGA, RAD1, PLEKHA4, ITGA2, FAM53A, PIP5K1B, XAB2, TRMT10C, RAB17, P2RX7, TCP11L1, SMTNL2, ASB3, SLC7A2, HSP90B1, IL1RN, ALDH3A2, MPP7, LY86-AS1, BDNF-AS, TAF1B, CACNB2, FAM151A, BAIAP2, ANKIB1,
DPP8, FOXRED1, STIM2, DDX39B, TTLL5, DOCK8, PPA1, FRRS1L, TAFA1, SGCG, ZNF501, ZNF10, PPCDC, SLC39A10, SAFB2, NR3C2, FNDC3B, FRY, GFM1, SNAP47, CTU2, LOC100507462, YES1, TAB2, BFSP1,
CHODL, JMJD4, SLC22A23, MANBA, NR2C2, BBOX1, PCNX1, RALB, PAK6, ANGPT4, HPSE2, CHST14, KCNE1, VIRMA, TBL1XR1, SLC71A1, CWC15, BIN2, TDRD9, LOC441601, DRD1, TMTC4, EDAR, ARHGAP24, ETV1,
EGFLAM, NMNAT2, RPS7P5, SNF8, SLC13A5, TRMT13, STN1, DAG1, SYNJ2BP, CDA, MYH9, C6orf52, WDR64, SPHKAP, SLC2A7, FYB2, LOC100130458, SLC17A1, MME, MUTYH, CELA1, DDX18, SRD5A2, TMEFF2, TMEM106B,
EEPD1, PRDM10, ZNF132, FLT3, GNG4, CPNE9, BTRC, ATP2A3, CCT5, SASS6, ZNF471, GPR156, SCG3, TMCO6, CYP39A1, PC, PPEF1, FBXO33, RPRD2, PRC1, YJU2B, ANKRD12, PPP4R1L, NLRP9, EHMT2,
JAML, CDC42BPG, TRPC7, RHOBTB3, TCF12, LOC100507002, MSC, ATF2, ERLEC1, SUN5, HTR1F, CXCL13, ZNF146, TSHZ2, CAPN12, TCEA3, ZBTB16, EFCAB8, MORF4L1, SUGCT, CMKLR2, PCDH17, SPINT2, SCAI, USP48,
IL26, GNA14, PNLIP, SHC4, SPON1, ARSB, NIBAN1, CAMTA2, LOC100506985, SLC22A4, CACNA1E, POLR1E, IMPG2, CREB3L2, HIBCH, FRK, BCL11B, IRAK2, HLA-F, GALNT12, REXO4, NLRP2, E2F1, CHID1, GOSR2,
PRDM5, SORBS2, MFHAS1, GLCCI1, RACK1, OBP2A, FAM149A, ANKRD17, MBOAT1, C12orf60, ERO1A, C19orf12, GLDN, SYNDIG1, LILRA4, JADE2, ACP6, NFIB, NIM1K, TOM1, LINC00486, EBF3, TIE1, ABCA11P, SEMA6D,
MGST2, KCNJ6, AHSA2P, NUCB2, CLCC1, MMS19, PTGR1, NREP, NRSN1, SLC13A1, LRPPRC, ULK2, TENM2, DNAAF10, C9orf43, PACRG, ATP6V0A4, SETBP1, AHI1, TAF9, RNLS, PTPRZ1, LOC644662, MRPL54, CIDEA,
NME4, UBR3, MPP4, CD5L, LOC285692, LIFR, SMARCA5, SGCZ, ZEB1, TMEM255B, SEC16B, VSTM2L, KCNK5, C8A, EML2, SH3YL1, DNAH14, UNC13C, LOC283194, MCOLN2, NELFE, PRLR, CCDC25, TREML2, FAM221A,
GABRB3, OR2M7, TASOR, EIF3K, RYR1, ACSL3, ABCC13, ZNF229, HEMK2, SLC67A1-AS, MAMDC2, TCP11L2, SPATC1, LOC285768, SUN1, LBH, L3MBTL4, SV2B, ERG, DDAH1, IP6K2, AVEN, MED13L, APLP2, ZNF668,
NPC1L1, CHST8, AGPAT3, GNAL, HMOX2, MAP3K3, KCNJ4, RAB10, PDZRN4, SNTG2, F13A1, SLC17A8, MMAB, TBC1D15, KCND2, THTPA, SLC17A2, SYN3, SFTPB, MS4A2, FLNB, CATSPERD, RBM26, GSDME, NCOR2,
GPR158, CNMD, ACSBG1, GRAMD1C, AHCTF1, PSMA4, LOC440600, UBE3B, FCRL1, MEGF11, ELF3, RNF181, HCG27, AKAP19, OR8A1, APBB2, NGFR, AKR1C8, TIMCC, AJAP1, KIAA1549L, KCNK2, OR51B5, TBC1D8, SLC38A4,
KMT2E, PPARGC1A, HNF4G, CHRNG, TTLL6, LRP1, LOC100505776, SORBS3, ACACA, MCHR2, BSN, KCNH1, REM1, BRINP3, PCDHGC4, EFR3A, AKR1C3, VPS13D, ALKBH8, SFTA3, DIS3L2, GSG1, FARS2, ZDHHC21, PTPN13,
KIAA1958, HERC6, TAF1A, CAB39L, BTNL8, PMS1, ARK2C, PARVA, GPR180, MIR3135B, RCC2, ATP8A2, CHCHD3, ABL1, SLIT2, CAPN13, SRBD1, MGAT4C, RBPJ, NPFFR2, LPXN, PPME1, PLSCR3, MSI2, PCDHA9,
MTERF4, ETFRF1, LINC00473, UBOX5, MYCBP2, FNDC8, RBM26-AS1, MSRA, LOC145845, CLMP, SCAF11, SPP2, TGFB2, CLEC4M, IL36B, KCNH8, YAF2, RMP64, SECISBP2L, PLCL2, PPIH, TRAM2, MVK, ATP2B2, NPAS2,
NDUFS8, ZKSCAN2, ZNF287, FNBP1L, CRYBG1, C2orf66, PGAP1, OSBPL8, LRBA, ZHX2, PLB1, PDGFB, TANGO2, DNAH8, TBCD, KIFC3, AIMP2, LPAR1, NOS2, TXNRD2, DENND1A, MAN2A1, GPR17, ZNF395, HPF1,
ICAM5, SEMA4B, USP3, MTR, PHYH, ZFHX3, MPEG1, PLCXD3, PRUNE2, ATF5, SLC1A2, GAN, CARD9, AFDN, SMPD3, SLC35D4, NDFIP1, TMEM132B, ABCA13, NUP210L, LTA, JAG1, LINC00320, RAC2, PTCHD3,
IFI27L1, TNFSF11, TUT7, LAMA4, LACTB2, ZNF831, SPINK8, ZNF3, XRN1, STAB1, PCNX2, RPH3AL, TAF1C, WDFY2, GSTO1, XPO1, CHRM3, OTOF, NFKBIZ, COL22A1, UQCRB, GALNT14, TMEM213, KL, CLEC16A,
RBM47, NPHS2, FGF10, CAMK1D, SCAMP1, TRIM22, NR4A3, ZER1, MRPL36, CDH10, BASP1, SMU1, TBC1D7, TRIM34, NLRP14, RNF212, ANO10, ABCG1, BIRC5, RCBTB1, C19orf44, NTSR1, KIF2B, MIGA2, MRPS28,
EIF4E3, TEAD1, SLC35F3, ATP13A4, GNL2, MYLK-AS1, PTCD3, GPSM2, PTGIS, ZFHX4, UHRF1, SHANK3, ROS1, PSMA2, PRMT3, CNST, DNAAF1, RMDN3, BORCS8, RAD23B, ANTXR1, AXIN2, C1orf162, LOC100506023, RRN3P2,
RSPRY1, USP49, FREM1, TACC2, AGMO, MFAP2, USP43, OTOL1, L3HYPDH, UPK1B, TRIQK, TMEM175, INKA2, UBE2G1, GUCY2C, LIMK2, IL17RD, PGCKA1, TRIM54, DENND1B, ZNF304, WFDC8, MGAT5B, TTC1, HMGXB4,
DNM1, RESF1, FBXO45, ZNF695, BORCS6, CPT1A, DNAH1, FHIP2B, OSBPL10, TRIM71, CALHM5, KPNA3, SEC31B, ANXA5, POGLUT2, TNC, SLC67A1, MYPN, GSG1L, TFPT, NEK9, EIF4G3, LOC100630923, MAB21L4, BTBD8,
TMPRSS4, SVEP1, LMNB2, HDX, ZBTB10, TACR1, FXYD6, RCOR3, SCARB2, RBMS2, ZC3HC1, KLHL31, KDM4B, ART3, IVD, CELF4, FAM81A, AKAP3, TMTC1, TCP11, LY6K, VAMP8, SH3TC1, NUBPL, TNFSF13B,
MYH11, MPPED1, CCDC134, LYRM7, STON1, LOC729506, SERPINA5, FGD4, GRIN3A, TSPAN9, GIMAP6, ZG16B, ELAPOR1, PRPF31, RGL1, PLEC, IRS1, TGFBR3, WASL, ASRGL1, AXIN1, DGKE, NETO1, MYO7A, OTX2-AS1,
DNER, DZANK1, LMNA, ALK, DGKD, SH2D7, SPACA1, SPATA6L, CSF3R, PUS7L, MAEA, ANXA6, SEPTIN4, CLCN3, FGF1, HNRNPM, SNTB1, WSCD1, CETN4P, NDC80, EPHA6, NMT1, SPTLC3, STX7, ME2,
DSG3, TMEM232, CGNL1, CACNA1S, IL16, GIMAP4, ARFIP1, C3, MYO3A, RFTN1, ALOXE3, PTPRVP, RPS9, LCN10, CALHM4, DEAF1, CYP4F12, SRC, ERI1, AAA1, SAA2, IL1RAPL1, SULF1, DACH2, CLNK,
BANP, F2RL2, PAXIP1, ADCYAP1, LSAMP, IQSEC1, SAXO6, SLC22A1, STX11, ACSS3, MGME1, TXNDC8, PMM1, DESI1, SESTD1, ZSCAN31, LRRC47, OXCT1, MCMBP, AHDC1, PRKCH, UFM1, IFT81, PAGR1, ATP2A2,
GNAO1, LSM14A, PRDM6, MAP3K20, MAS1, RAB32, HSD11B1, SIGLEC15, RFX2, CCDC6, ARAP2, SLC10A2, MMP2, TMEM220, PCSK2, PLBD1, CRYM, LGMN, MROH2B, GSR, IL10, BCAS4, MSH4, HECW2, FLVCR1,
DEMA1, GCNT1, SCOC, CNN3, CD44, RNF217-AS1, RPN2, ONECUT1, MIB1, MYH14, PRRX2, TIMP2, RIMS3, ABCC10, HIGD1C, TMEM117, CLCA4, NEDD9, PLEKHM3, GPAT3, KYNU, CPLX4, GGNBP2, VGLL4, EPPIN-WFDC6,
SH3BP5, GIMAP7, DCN, CPNE4, AARD, CBFA2T3, BICDL1, LAMC3, RAMP1, ACAN, SH3BGR, TMEM167A, PCAT1, HSD17B7, NLRC5, IFT57, CARINH, SCN5A, CDC16, WNT16, IQGAP1, NOM1, PKD1L2, NECTIN1, TEKT5,
DCLK2, WNT3, NCOA4, ELP2, SLC34A2, NCKAP5, GATB, FAR2, SSBP3, PHF24, DYRK1A, GPM6A, TJP2, TJP1, TAS2R38, DPY19L2P2, ABL2, EPHX1, CERS6, TESPA1, JPH3, NUP188, FRMPD4, ADGRF2P, CUX1,
CPNE2, LINC00254, PMEPA1, TAF3, GNAZ, LRRC20, AQR, BFSP2, LAIR2, RBM27, C1orf198, CNTNAP4, PRPSAP2, GMDS, CPPED1, PDE4C, SEL1L3, ITGB1BP1, NDE1, AAK1, TTC17, DNAH12, HMBOX1, ZNF616, HVCN1,
NOSTRIN, GFM2, CCDC80, SLC25A31, SELENOO, FLVCR2, PFN4, FAM114A1, SPPL2A, WDR59, FOXI1, PSMC6, PRKRIP1, GCSAM, WNT5B, MTMR4, LOC100505938, B3GAT1-DT, DNAJB14, RXFP1, PPP1CB, SERGEF, FYB1, STK17A, PLA2R1,
LOC157273, STXBP6, SYT1, CRACD, LARS1, ASPH, MADD, ITLN2, ZNF57, ITGB3BP, IGSF11, PRPS2, SEMA3F, DLEU2, SLFNL1, IL6R, PML, EBF2, CTNNA3, TOR3A, VMP1, NRDE2, GRK3, ACSM1, GLRX,
UBR7, TUBD1, LAPTM5, IZUMO1, LTBP1, RPS3, LINS1, SPTSSB, GTF2A1L, SEC14L3, PDGFD, DYNLL2, IL1RAPL2, ACSM4, ZFYVE28, FKBP15, ZBTB46, GTF2IRD1, CRTAP, SUFU, POLE, TRIM44, GRIA3, CCDC171, STRN4,
PTAR1, PCCA, STK32C, RPAP2, TPTE2, SPRED1, HTR7, ZBTB11, GPR68, ARHGAP25, RALGDS, HHAT, TRPV3, TRIM36, SCMH1, HSDL2, PALD1, ACOT2, LRP8, NDRG4, NISCH, GOLT1B, TAFA2, KCNA5, PART1,
MYCL, SMIM23, LOC100507391, MRO, MYO1F, GATA4, PCNT, SPATA17, NFATC1, ADAMTS20, UROC1, TENM4, C1orf52, SLC38A10, OMA1, ZNF429, DRC1, KIF17, SPAST, SHISA6, CORO2B, RGS20, YIPF4, DARS1, FBXL2,
EXOSC9, TRIM77, GRK5, WIPF1, FAHD1, PDE2A, CLRN1-AS1, CDH22, CREG1, KPNA1, PARP9, PLCB4, CCDC148, TBX19, RNF10, LPCAT1, STIMATE-MUSTN1, RBMX, BCL3, EIF3L, CDC34, HMG20A, CRYAB, NUP50, MGAM,
WFDC9, CDHR3, LAMB1, YBX1, PHLDB2, LOC100506393, FBXO31, VWC2L, IFNAR2, NDUFA10, WNK2, HYAL4, MALT1, CYP26B1, SH3GL3, PKIB, MMP11, FURIN, CD34, QTGAL, PLPP4, SLC36A4, NCOA1, HPCAL1, TAX1BP3,
PRMT7, STAC, DMXL2, MICU3, CCDC88A, CSRNP3, LOC100506944, ZNF2, SEMA3G, PHACTR1, PRDX6, LRRC28, CDCA7, APOL4, SLC45A4, RPS24, USP47, ZNF775, CNOT3, RDH10, CRB1, PKP1, RNF150, TPTE, ARHGAP40,
LAMB4, CRYBG2, TRDN, ZNF75A, KAT6A, KLF7, ADSL, CDK5RAP2, CCDC102B, NFATC3, DPYD, DPYS, CUL5, CNDP1, TIMMDC1, NARS2, LOC100506272, HK2, C15orf32, SLC24A4, IDI2-AS1, RHOJ, KREMEN1, ARHGAP18, SRGAP3,
LOC643406, IGFBPL1, TGFBR1, SCN8A, FBXW11, INPP1, LINC01121, ACO2, KLHL41, MRPS14, POP4, HLA-DMB, ANTXRL, DAPP1, SORCS3, PLS1, HSPA4L, AKAP1, PCSK5, STON1-GTF2A1L, CA12, MEIS2, ETS1, PSMG2, LYPD5,
TAF13, RSPH4A, PITPNC1, GRB2, FNDC7, BAG3, COG5, TTC39B, AFF3, TMEM63B, SPAM1, DNAJC18, GCK, CNTF, C6, TMC2, PANX2, LRP12, CHRDL1, NSL1, FBXO7, MT1H, IMMP2L, EREG, TMA16,
TTC12, CLN8, LOC285627, LOC100507560, HEATR1, LMBR1, PID1, ATP13A2, SPIN1, COPS9, CDIN1, ZRANB2-AS1, CSRNP2, ARHGAP22, NUMB, NECAP1, LOC100130987, SPATA13, LIN7C, ZNF423, CTLA4, TSPAN33, LACTB, MAL2, FAM162A,
LECT2, COL4A4, HLCS, BARX2, ZNF726, RAB35, KLHDC8B, GRIK4, DTNA, AGR2, TMOD1, LINC01630, LOC100506498, GAS2, ALG10, IL23R, ATP2B4, PADI4, LOC100507661, MOV10L1, TKTL1, NEK1, ATG3, SERPINB5, NTNG2,
PROP1, HNRNPH2, CHRNA7, RIMKLA, MYOCD, TNS3, AUTS2, SLC15A5, ABCF2, HSF5, NSMCE2, DSEL, ANK2, PFDN4, BOK-AS1, ZNF385B, PPP1R14C, ZDHHC7, SPPL2B, KIN, RIPK1, OLFML2B, UBE2E1, CDX1, TCF7L1,
PMS2, DGLUCY, LY86, CHDH, OSTM1-AS1, MGLL, GPAT4, SBF1, ZBTB43, B3GAT1, FGF7, PEX5L, KANK2, RBBP5, SLAIN1, SVIL, RAD50, RALGPS2, SRPK2, CHERP, RSBN1L, FASTKD4, GDPD5, RGS13, CHRM5,
ISX, RNF31, ANXA11, RETREG1, CNGA3, PEX1, AK3, CRYL1, LOC643542, FBXL17, ITIH2, ANK1, CEACAM16, POLR3A, TRIM37, EYA1, INPP4B, C12orf56, KIRREL1, ZNF514, EDA, SETD7, COX17, KCNQ5, SPATA24,
CBLB, CEP63, LOC100130357, SLC17A7, NFASC, ODF1, LRRC3B, CMIP, CDH9, FOCAD, GLI2, CRPPA, GUCY1A1, CTPS1, GABRB2, KERA, CCL25, SULT1E1, PAPPA2, ATP8B4, LINC02389, RAB3C, KLF3, ZCCHC14, PNPLA1,
EFL1, SLC25A13, CTRB1, LOC100506497, TSPEAR, CPA6, ITGBL1, GLRA3, ZBTB40, SNAP91
